Organism: Sus scrofa
Source: Gene Ontology annotations
Aspect: biological process
Evidence codes: ISS sequence or structural similarity

Genes annotated directly (1):
- APP (amyloid beta precursor protein): involved in, ISS

GO term: collateral sprouting in absence of injury
The process in which outgrowths develop from the axons of intact undamaged neurons.
Identifier: GO:0048669
Parent terms: is a collateral sprouting
